regulation of mitochondrial fission
Schizosaccharomyces pombe, Gene Ontology annotations

Any process that modulates the rate, frequency or extent of mitochondrial fission. Mitochondrial fission is the division of a mitochondrion within a cell to form two or more separate mitochondrial compartments.

Identifier: GO:0090140
Synonyms: regulation of mitochondrial division
Parent terms: is a regulation of mitochondrion organization; is a regulation of anatomical structure morphogenesis
Regulates: regulates mitochondrial fission
Child terms with annotated genes: positive regulation of mitochondrial fission (2); negative regulation of mitochondrial fission (1)
Aspect: biological process
Evidence codes: IBA biological aspect of ancestor

Genes annotated directly (1):
- SPOM_SPBC32F12.07C (MARCH family ubiquitin-protein ligase E3): involved in, IBA

Further genes annotated to more specific terms (2):
- ipp1 (inorganic pyrophosphatase)
- yta4 (ATPase Msp1)
